GO term: ciliary tip
Species: Xenopus tropicalis
Database: Gene Ontology annotations
Description: Part of the cilium where the axoneme ends. The ciliary tip has been implicated in ciliary assembly and disassembly, as well as signal transduction.
Identifier: GO:0097542
Synonyms: cilial tip; cilium tip; flagellar tip; flagellum tip
Parent terms: is a cellular anatomical structure; part of cilium
Aspect: cellular component
Evidence codes: IBA biological aspect of ancestor; IEA electronic annotation; ISS sequence or structural similarity

Genes annotated directly (3):
- armc9 (armadillo repeat containing 9): located in, ISS | is active in, IBA
- ift88 (intraflagellar transport 88): located in, IEA
- odad3 (outer dynein arm docking complex subunit 3): is active in, IBA
